# mixed

Organism: Homo sapiens
Source: Harmonizome dataset GeneRIF Biological Term Annotations
Set type: biological term
Association: gene-biological term associations from literature-supported statements describing functions of genes
Measurement: association by literature curation

Genes (187):
IDO1, FASLG, PGR, RUNX1, CTLA4, OGG1, MBP, APP, IRF6, CD3G, ATXN10, FOXP3, CD83, PNLIP, GRM7, TRB, BMPR1A, CD3E, MAP3K11, PNPLA2, MAP3K20, LPL, DAOA, EZH2, TREM1,
MAPK8IP1, CXCL8, TNF, HLA-G, PLAG1, KMT2E, GSTT1, ENPP1, HBA1, SENP6, CDK1, ATXN3, MEN1, MTHFR, CYP1B1, VDAC1, BRAF, HLA-DRB4, TTR, PPARG, COX17, SLC6A3, PON1, APOE, NPPB,
SHH, PTEN, HPGDS, TNFSF13B, PAX8, FOXL2, CXCL9, ASPA, H4C16, ERBB2, CCL2, COX6A1, SLC5A8, C1QBP, CD28, ESR1, APOA5, PARK7, BEX2, JAK2, AZF1, CDC42, NDEL1, NF2, HLA-DQB1,
PTGS2, INHA, MAP2K6, IRS1, CD247, AXIN2, CD3D, KMT2A, TLR2, CXCL10, PTPN1, RPS6KA5, CMA1, PLOD2, CD1B, CREBBP, LIPA, AR, CDH1, HIF1A, CRYBA1, CSF2RA, CD14, PSMC6P1, MYD88,
ADH5, PAX2, WT1, VEGFA, COL1A2, P4HB, TLR4, DHH, KIT, PROS1, KRAS, MMP1, LEP, CADM1, CXCL11, TFR2, EGFR, MDM2, P2RX7, PAF1, MYC, COL10A1, IL15, CTNNB1, CD27,
CD81, PDGFRA, CBL, HRH3, DPP3, CXCL13, LRRK2, TCF3, SCN5A, ANGPT4, BARX1, PRPF31, LYN, SNRNP70, DRD2, CD80, ADIPOQ, PDCD1, MAPK1, MAP3K10, TFPI2, COMT, SRY, CRYAA, ADRB2,
TNFSF13, MGMT, MAPT, HLA-A, CDKN2A, MAPKAPK2, IL6, BCL2, PTPN6, RHD, NDE1, MAP2K3, GSTT2B, PTK2B, MBD1, MKI67, BCL6, FN1, TOR1A, CBLB, GSTM1, MDK, IL2, HLA-DRB1, AFF1,
AQP3, GSTA1, NRAS, SDHB, CD274, IL1B, HLA-B, IFNG, ICAM1, TP53, NTRK2, AQP2
